Organism: Homo sapiens
Source: Harmonizome dataset HMDB Metabolites of Enzymes
Set type: metabolite
Association: protein-metabolite associations by manual literature curation
Measurement: association by literature curation

Genes (34):
PNPLA3, CPT1B, PNPLA4, APOA5, LIPE, DGAT2, CES1, LIPA, MGLL, APOC3, APOE, APOB, APOA1, LIPC, MOGAT3, PNLIP, CD36, CPT1A, CETP, MOGAT2, LIPG, CPT2, PLB1, MOGAT1, APOA4,
LPL, LIPF, PNLIPRP2, CEL, MTTP, P4HB, PNLIPRP1, SLC27A1, DGAT1

Set: TG(16:0/20:3(5Z,8Z,11Z)/20:3(5Z,8Z,11Z))
Link: http://www.hmdb.ca/metabolites/HMDB44175
